Gene set: PAX6+ FREM2+ Layer 2 GABAergic Neuron CL0000617
Species: Homo sapiens
Database: Enrichr library Azimuth Cell Types 2021
Set type: marker genes of a cell type
Resource: https://azimuth.hubmapconsortium.org/

Genes (10):
- GRIK1 (glutamate ionotropic receptor kainate type subunit 1)
- PAX6 (paired box 6)
- PDE3A (phosphodiesterase 3A)
- YJEFN3 (YjeF N-terminal domain containing 3)
- SLC17A8 (solute carrier family 17 member 8)
- FREM2 (FRAS1 related extracellular matrix 2)
- DOCK8 (dedicator of cytokinesis 8)
- PCLO (piccolo presynaptic cytomatrix protein)
- IGFBP7 (insulin like growth factor binding protein 7)
- NR1H4 (nuclear receptor subfamily 1 group H member 4)
